GO term: response to reactive oxygen species
Species: Saccharomyces cerevisiae S288C
Database: Gene Ontology annotations
Description: Any process that results in a change in state or activity of a cell or an organism (in terms of movement, secretion, enzyme production, gene expression, etc.) as a result of a reactive oxygen species stimulus. Reactive oxygen species include singlet oxygen, superoxide, and oxygen free radicals.
Identifier: GO:0000302
Synonyms: response to active oxygen species; response to AOS; response to reactive oxidative species; response to reactive oxygen intermediate; response to ROI; response to ROS
Parent terms: is a response to oxidative stress; is a response to oxygen-containing compound
Child terms with annotated genes: response to singlet oxygen (3); response to oxygen radical (11); cellular response to reactive oxygen species (19); response to hydrogen peroxide (13)
Aspect: biological process
Evidence codes: IBA biological aspect of ancestor; IEA electronic annotation; IMP mutant phenotype

Genes annotated directly (3):
- CCP1 (cytochrome-c peroxidase): involved in, IBA
- CTA1 (catalase A): involved in, IMP PMID:15893481; IEA
- CTT1 (catalase T): involved in, IMP PMID:15893481

Further genes annotated to more specific terms (24):
- CUP1-2 (metallothionein CUP1-2)
- TRR1 (thioredoxin-disulfide reductase TRR1)
- DDR2 (Ddr2p)
- SOD1 (superoxide dismutase SOD1)
- WHI2 (Whi2p)
- RIM15 (protein kinase RIM15)
- SDH8 (Sdh8p)
- AIF1 (Aif1p)
- ZWF1 (glucose-6-phosphate dehydrogenase)
- STE20 (mitogen-activated protein kinase kinase kinase kinase STE20)
- SKN7 (kinase-regulated stress-responsive transcription factor SKN7)
- MSN4 (stress-responsive transcriptional activator MSN4)
- TRR2 (thioredoxin-disulfide reductase TRR2)
- HSP42 (heat shock protein HSP42)
- CUP1-1 (metallothionein CUP1-1)
- CCS1 (copper chaperone CCS1)
- YAP1 (DNA-binding transcription factor YAP1)
- MSN2 (stress-responsive transcriptional activator MSN2)
- NCL1 (tRNA (cytosine-C5-)-methyltransferase)
- UBP2 (ubiquitin-specific protease UBP2)
- RSM26 (mitochondrial 37S ribosomal protein mS42 RSM26)
- SOD2 (superoxide dismutase SOD2)
- MRP1 (mitochondrial 37S ribosomal protein mS43 MRP1)
- GSH1 (glutamate--cysteine ligase)
